intermediate filament cytoskeleton (GO:0045111)
Caenorhabditis elegans, WormEnrichr library GO Cellular Component AutoRIF

Set type: genes linked to the term through PubMed papers that mention both

Genes (39):
lmn-1 ifa-3 sma-5 ifa-1 sma-1 mel-11 fem-2 mua-3 fhod-1 vab-19 dlg-1 ifb-1 ifp-1 max-2 daf-25 ifb-2 pros-1 ifc-1 ifd-2 let-413 vab-10 erm-1 rfs-1 ace-1 igdb-2
ifc-2 mua-6 pak-1 cct-7 ifa-4 unc-53 hal-3 unc-15 gck-3 ifo-1 ifd-1 ace-2 let-502 cct-5
